Organism: Homo sapiens
Source: Enrichr library COMPARTMENTS Curated 2025
Set type: proteins located in a subcellular compartment
Resource: https://compartments.jensenlab.org/Search

Genes (161):
ABHD2, ADGB, AKAP3, AKAP4, ATG16L1, ATP1A4, ATP1B1, ATP1B3, ATP2B4, BBOF1, CABCOCO1, CABS1, CABYR, CATSPER1, CATSPER4, CATSPERB, CATSPERD, CATSPERE, CATSPERQ, CATSPERT, CATSPERZ, CCDC146, CCDC172, CCDC181, CCDC34,
CCDC42, CCR6, CD52, CFAP119, CFAP126, CFAP144, CFAP161, CFAP20, CFAP210, CFAP251, CFAP45, CFAP52, CFAP53, CFAP58, CFAP65, CFAP69, CFAP70, CFAP74, CFAP77, CIMAP1A, CIMIP2A, CIMIP2C, CIMIP4, CST11, CT55,
CUL3, DCDC2C, DEFB1, DNAH1, DNAH17, DNAH2, DNAH8, DNAI2, DNAJB13, DNALI1, DNHD1, DRC3, DRC4, DRC5, DRC8, DRC9, DUSP21, DYNLT4, EFCAB6, EFCAB9, EFHB, EFHC1, EFHC2, ENKUR, FLACC1,
FSCB, FSIP2, GARIN2, GK2, HSPD1, HVCN1, HYAL3, IFT27, IFT88, IL4I1, IQUB, IRGC, KCNU1, KIF9, LRRC23, LYZL4, LYZL6, MNS1, MORN5, MROH2B, NHERF1, NME7, NME8, ODF1, ODF2,
PCDH11Y, PGAM4, PGK2, PRKCA, QRICH2, RAP1A, RIBC1, RIBC2, RPGR, RSPH1, RSPH6A, RSPH9, SAXO1, SAXO2, SAXO4, SCNN1A, SEPTIN12, SEPTIN2, SEPTIN4, SEPTIN6, SEPTIN7, SLC26A3, SLC26A6, SLC26A8, SLC9B1,
SLC9B2, SPA17, SPACA3, SPACA5, SPACA5B, SPACA9, SPAG6, SPAG8, SPATA19, SPATA33, SPEF2, SSX1, TACR1, TACR2, TACR3, TBC1D21, TCP11, TCP11X2, TEKT1, TEKT2, TEKT3, TEKT4, TEKT5, TEKTL1, TMEM232,
TOMM20, TPPP2, TSSK3, TSSK6, TTC29, TTLL3, TTLL8, USP26, VDAC2, WBP2NL, ZMYND12

Gene set: SPERM FLAGELLUM
